Organism: Mus musculus
Source: Gene Ontology annotations
Aspect: biological process
Evidence codes: IBA biological aspect of ancestor; IDA direct assay; IEA electronic annotation; IMP mutant phenotype; ISO sequence orthology

Genes annotated directly (10):
- Vav3 (vav guanine nucleotide exchange factor 3): involved in, IBA
- Klrc1 (killer cell lectin-like receptor subfamily C, member 1): involved in, IEA
- Lyn (Lyn proto-oncogene, Src family tyrosine kinase): involved in, IMP PMID:9252121
- Btla (B and T lymphocyte associated): acts upstream of or within, IMP PMID:15568026 | involved in, IEA; IBA
- Klrc2 (killer cell lectin-like receptor subfamily C, member 2): involved in, IEA
- Vav2 (vav guanine nucleotide exchange factor 2): involved in, IBA
- Cd40 (CD40 antigen): acts upstream of or within, IDA (occurs in myeloid dendritic cell) PMID:15240714 | involved in, IBA
- Fpr2 (formyl peptide receptor 2): involved in, ISO
- Klrc3 (killer cell lectin-like receptor subfamily C, member 3): involved in, IEA
- Vav1 (vav guanine nucleotide exchange factor 1): involved in, IBA

Further genes annotated to more specific terms (267):
Abl1 Akt1 Ap3b1 Arpp21 Bag6 Bax Bcar1 Bcl10 Bcl2 Bcl2a1d Blk Blnk Blvra Bmx Braf Btk Btn1a1 Btn2a2 Btnl1 Btnl10 Btnl12 Btnl2 Btnl4 Btnl6 Btnl9
Btrc C1qtnf4 C3 C3ar1 C5ar1 C5ar2 Cacnb3 Cacnb4 Carmil2 Cav1 Cblb Cd14 Cd19 Cd247 Cd276 Cd28 Cd2ap Cd38 Cd3d Cd3e Cd3g Cd4 Cd53 Cd79a Cd79b
Cd8a Chuk Clec12b Clec2d Clec2e Clec2f Clec2g Clec2h Clec2i Clec4d Clec4e Clec4n Clec7a Cmklr1 Cr1l Cr2 Crkl Ctla4 Cyrib Dennd1b Dusp22 Ecsit Eif2b1 Eif2b2 Eif2b3
Eif2b4 Eif2b5 Ermap Fcer1a Fcer1g Fcer2a Fcgr1 Fcgr2b Fcgr3 Fcgr4 Fcho1 Fcmr Fcna Fcnb Fer Ffar2 Fosl2 Foxp3 Fpr-rs3 Fpr-rs4 Fpr-rs6 Fpr-rs7 Fpr1 Fpr3 Fyb1
Fyb2 Fyn Gata3 Gdi1 Gp6 Gpld1 Gpr33 Grb2 Gusb Hras Icosl Ifng Ighe Ighm Irak1 Irak2 Irak4 Irf3 Itgam Itk Itpripl1 Khdrbs1 Kir3dl1 Kit Klhl6
Klrd1 Klre1 Klri1 Klri2 Klrk1 Lair1 Lat Lat2 Lax1 Lbp Lck Lcp2 Letmd1 Lilra5 Lilra6 Lilrb4a Lilrb4b Lime1 Lrrfip2 Ly96 Malt1 Map3k7 Mapk1 Masp1 Masp2
Mbl2 Mef2c Mog Ms4a1 Myd88 Myo1g Naglu Nck1 Nckap1l Ncr1 Nfam1 Nfatc2 Nfkb1 Nfkbia Nfkbid Nfkbiz Nmi Nos2 Nr4a3 Nras Oas1a Oas1c Oas1d Oas1e Oas1f
Oas1h Oscar Pde4b Pde4d Pigr Pik3ap1 Pira12 Pira13 Pira2 Pirb Plcg1 Plcg2 Plekha1 Pram1 Prkcb Prkce Prkd2 Psen1 Psen2 Ptpn22 Ptpn6 Ptprc Rab11fip2 Rab13 Rbck1
Rc3h1 Rc3h2 Rela Rftn1 Rgcc Ripk2 Rnf115 Rnf31 S100a14 Scimp Sh2b2 Sh2d1b1 Shb Shc1 Siglech Siva1 Skap1 Skint1 Skint10 Skint11 Skint2 Skint3 Skint4 Skint5 Skint6
Skint7 Skint8 Skint9 Slc39a6 Sos1 Sppl3 Sqstm1 Stk11 Stoml2 Syk Tax1bp1 Tbk1 Tec Themis Themis2 Themis3 Thy1 Ticam1 Ticam2 Tirap Tlr2 Tlr4 Tlr5 Tmem126a Tnfrsf21
Tnip2 Tnip3 Traf3 Traf6 Tril Trim32 Txk Tyrobp Ube2n Ubr2 Vtcn1 Wnk1 Ywhae Zap70 Zc3h12a Zfp683 Znrf1

GO term: immune response-regulating cell surface receptor signaling pathway
The series of molecular signals initiated by an extracellular ligand binding to a receptor on the surface of the target cell capable of activating, perpetuating, or inhibiting an immune response.
Identifier: GO:0002768
Synonyms: immune response-regulating cell surface receptor signalling pathway
Parent terms: is a immune response-regulating signaling pathway; is a cell surface receptor signaling pathway
Child terms with annotated genes: immune response-activating cell surface receptor signaling pathway (243); immune response-inhibiting cell surface receptor signaling pathway (15); Fc receptor signaling pathway (21)
